Cell type: Erythrocytes, Brain
Species: Homo sapiens
Database: singleCellBase
Papers: Single-Cell Analyses Identify Brain Mural Cells Expressing CD19 as Potential Off-Tumor Targets for CAR-T Immunotherapies
Tissue: Brain

Markers, PMID 32961131 (7):
- DLX2 (distal-less homeobox 2)
- HBA1 (hemoglobin subunit alpha 1)
- HBB (hemoglobin subunit beta)
- HBG1 (hemoglobin subunit gamma 1)
- IGFBPL1 (insulin like growth factor binding protein like 1)
- NEUROD2 (neuronal differentiation 2)
- RBFOX1 (RNA binding fox-1 homolog 1)
